# developmental process

Organism: Rattus norvegicus
Source: Gene Ontology annotations
Aspect: biological process
Further genes annotated only to more specific terms: 6121
Evidence codes: IBA biological aspect of ancestor; IEA electronic annotation; ISO sequence orthology; ISS sequence or structural similarity

A biological process whose specific outcome is the progression of an integrated living unit: an anatomical structure (which may be a subcellular structure, cell, tissue, or organ), or organism over time from an initial condition to a later condition.

Genes annotated directly (4):
- Nsrp1 (nuclear speckle splicing regulatory protein 1): involved in, ISS; ISO
- Plvap (plasmalemma vesicle associated protein): involved in, ISS; ISO
- Cdnf (cerebral dopamine neurotrophic factor): acts upstream of or within, ISO
- Il11ra1 (interleukin 11 receptor subunit alpha 1): involved in, IEA; ISO

Genes annotated directly: involved in, IEA (18):
Ap3d1, Chrdl1, Chrdl2, Cul4a, Dll3, Il6r, Pnldc1, Ppargc1a, Rarres2, Rb1, Sfrp1, Slc12a5, Socs1, Sox21, Tbx4, Tbx5, Usp9x, Usp9y

Genes annotated directly: involved in, IBA (11):
- Bhlha9 (basic helix-loop-helix family, member a9)
- Comt (catechol-O-methyltransferase)
- Ferd3l (Fer3-like bHLH transcription factor)
- Figla (folliculogenesis specific bHLH transcription factor)
- Ptf1a (pancreas associated transcription factor 1a)
- Slc7a6os (solute carrier family 7, member 6 opposite strand)
- Tcf15 (transcription factor 15)
- Tcf21 (transcription factor 21)
- Tomt (transmembrane O-methyltransferase)
- Twist1 (twist family bHLH transcription factor 1)
- Twist2 (twist family bHLH transcription factor 2)

Identifier: GO:0032502
Parent terms: is a biological_process
Child terms with annotated genes: developmental process involved in reproduction (1261); anatomical structure morphogenesis (2380); developmental maturation (331); developmental induction (42); dedifferentiation (7); anatomical structure arrangement (21); developmental growth (582); anatomical structure formation involved in morphogenesis (981); anatomical structure development (5780); cellular developmental process (3767); anatomical structure regression (20); maintenance of cell number (158)
